MHC class II protein binding
Sus scrofa, Gene Ontology annotations

Binding to a major histocompatibility complex class II molecule; a set of molecules displayed on cell surfaces that are responsible for lymphocyte recognition and antigen presentation.

Identifier: GO:0042289
Synonyms: major histocompatibility complex class II binding
Parent terms: is a MHC protein binding
Child terms with annotated genes: MHC class II protein binding, via antigen binding groove (1)
Aspect: molecular function
Evidence codes: IBA biological aspect of ancestor; IEA electronic annotation

Genes annotated directly (1):
- CD74 (CD74 molecule): enables, IEA; IBA

Genes annotated directly: enables, IEA (4):
CD81 FCRL6 LAG3 CD4
